Transcription factor: CREBZF (CREB/ATF bZIP transcription factor)
Species: Homo sapiens
Database: ChEA3 tissue library, pancreas
Content: genes co-expressed with the factor in samples of this tissue

Co-expressed genes (300):
SUN1, FOXK2, HNRNPH1, CD109, NUFIP2, CTAGE7P, LSS, CELF1, E2F7, XPO1, RP11-23J9.7, RP3-468K18.6, ASXL1, PRRC2A, ANLN, MTMR1, TNFSF9, NEMP1, TOX2, CTD-2583A14.10, CKAP5, RP11-667M19.9, RACGAP1, TOPBP1, KREMEN2,
MGAT5B, NSD2, ZNF550, HLTF, TPX2, SUSD5, ECT2, ZIC2, CDK1, RP11-690I21.1, SRSF2, LMNB2, OOEP, ARHGAP11A, TOP2A, SIX4, NCAPG2, MSL1, RP11-536L3.4, ATAD2, ZBTB12, ASIC1, POFUT1, SRSF1, FASN,
HNRNPA2B1, ZIC5, FANCI, DDX39B, RIMKLB, KIF23, HNRNPA1P59, FIGNL1, DDIAS, SEC14L1, MGAT2, FSCN1, MRGBP, FOXM1, USP28, MELK, PAXBP1, PLK4, SPATA25, CIP2A, TMPO, CBARP, MICB, AC010642.2, CCDC14,
BUB1B, AFAP1, RUMY2, IFT80, PRAME, CEP55, CDC6, SLC38A2, SPAG5, MYOF, SBK3, SLC4A7, CBX3, TCFL5, CHORDC1, PRC1, TNNT1, U2AF2, BUB1, NBPF8, DDX43, TSSK5P, RP11-551L14.7, SHCBP1, SLC35F2,
WDHD1, CDCA5, POLQ, SMC4, RUMY1, KCTD5, MAPK12, H3P4, DYNC1H1, CACNG7, GINS1, HJURP, DNAJA3, DEPDC1, CPOX, QSOX2, RP11-537E18.1, E2F8, RP11-250H24.2, PRKDC, GOLGA2P10, TCF19, RUMY4, AC011290.5, DONSON,
MSTO2P, GUCA1B, ANAPC1, ALYREF, KHSRP, KIF11, TMEM123, AKT2, CENPI, CDC7, CCNA2, KMT5A, SS18L1, EIF4G1, NACC1, PITX3, CIT, PFN1P6, NCAPD3, CDCA7L, KIFC1, CTC-360J11.4, GCN1, CCDC39, HNRNPU,
RP11-210N13.1, DSN1, RP11-281P11.1, LRFN1, DLX1, LSM14B, RP11-45M22.4, BNIP3P11, SLC38A1, HERC4, IFNWP19, CDC25A, DSCC1, MSH2, DPY19L2P5, FAM43B, PHLDA1, TM9SF4, DLGAP5, KPNB1, CTTN, CKAP2L, MCM4, IRAK1, CCNP,
RRM1, CDCA4, LMNB1, PHF6, HOXC11, WDR27, USP32P3, ATG16L1, SLC7A5P1, KNTC1, TRIM6, SFXN1, UBE2M, ADAM17, LBR, TICRR, CCDC85C, PRRT4, EMD, OTUD6B, CDK2, ATP11C, PBX2, SPAG9, SMARCD2,
ANKRD27, POGLUT3, HNRNPA1P49, CEP85, DLX2, MCM8, CSPG5, MAT2A, ADORA2B, SPDL1, CANT1, ZBTB5, LRPPRC, HPS3, TIMM50, ITGA6, MCM10, DCBLD2, TMEM41B, ABCC1, DTL, ITPRID2, KIF18A, RP11-561C5.4, OGT,
RPL7AP2, KDM2A, RCOR1, HS3ST6, RP11-551L14.8, DNMT3B, NCAPG, PLK1, KDM1A, SPIN4, DDX17, FADS1, HAPLN2, ZNF488, DNASE1L1, NUP160, EDRF1, RP11-82K18.2, ENTR1, RP11-381E24.4, IGF2BP2, RP4-800G7.3, DLAT, AC243687.1, SPMAP2,
BIRC5, ARHGAP29, TTK, LRRC71, RYR1, ACP7, HOXC10, E2F1, RP11-192M23.1, CACNG6, MTHFD1, ERCC6L, RP11-110I1.5, MYPN, BORA, TENT4A, C13orf42, XPOT, RYK, EZH2, UHRF1, HASPIN, ZKSCAN8P1, DLK2, SMG1P2,
PPP6R3, MREG, HNRNPA3, KIF4A, EXO1, ACACA, MTHFD1L, CDCA7, HMX3, KNL1, OTX1, NCAPH, CBS, ACSL3, CKAP2, DAZAP1, GEN1, ANKRD13B, ESPL1, TRAP1, RBM39, LPCAT2, NEU3, LARP4B, PABIR2
